negative regulation of dendritic spine morphogenesis
Macaca mulatta, Gene Ontology annotations

Any process that decreases the rate, frequency, or extent of dendritic spine morphogenesis, the process in which the anatomical structures of a dendritic spine are generated and organized. A dendritic spine is a protrusion from a dendrite and a specialized subcellular compartment involved in synaptic transmission.

Identifier: GO:0061002
Parent terms: is a negative regulation of neuron projection development; is a negative regulation of dendritic spine development; is a regulation of dendritic spine morphogenesis
Regulates: negatively regulates dendritic spine morphogenesis
Aspect: biological process
Evidence codes: IEA electronic annotation

Genes annotated directly (3):
- EFNA1 (ephrin A1): involved in, IEA
- NLGN1 (neuroligin 1): involved in, IEA
- NGEF (neuronal guanine nucleotide exchange factor): involved in, IEA
